# GO0071385 cellular response to glucocorticoid stimulus

Organism: Rattus norvegicus
Source: miEAA, miRWalk GO mature

microRNAs (8):
rno-miR-30e-5p, rno-miR-382-5p, rno-miR-290, rno-miR-130a-3p, rno-miR-30b-5p, rno-miR-30c-5p, rno-miR-30a-5p, rno-miR-31a-5p
